Organism: Homo sapiens
Source: Harmonizome dataset CCLE Cell Line Gene Expression Profiles
Set type: cell line
Association: gene-cell line associations by differential expression of gene across cell lines
Measurement: gene expression by microarray

High expression (201):
KIZ, S100A9, TREM1, TGFBR1, S100A8, C1orf74, PXYLP1, UTP25, ZNF133, SERPINB3, CPXCR1, CASP14, OTUB2, AQP3, RASSF10, SLX4IP, ZFP62, IL33, SERPINB4, RHCG, NIPAL4, DEFB1, GRK1, TASP1, TRIM41,
ENTPD3, PI3, SMOC1, RAB31, LOC100270804, CIDEA, ERMARD, PIGF, S100A12, PRMT2, IVL, DISP2, ADGRE2, STX6, THBD, S100A7A, SEC14L2, TRMT6, GJB2, XDH, KRT79, UBE2Q2, CLCA2, HAL, C9orf85,
TBC1D9B, ZNF337, KRT81, RDH16, MGME1, POLR3F, WDR27, ZNF750, CD14, IL22RA2, PTGES, MIR205, HES2, FAT2, GAREM1, IER5, MAPK4, CLCA4, MBD4, MKKS, FABP4, RUFY1, TMEM79, CREG1, LXN,
HORMAD1, ARAP3, MPZL2, OBP2A, GJB5, SLC39A2, ESF1, CYSRT1, SLC6A14, ZC3H12A, PGBD5, C2CD2, ITGB4, AIG1, MAML1, NOX5, SBSN, SLC2A9, CSTA, RNASE7, SNX5, CATSPERB, FBXO38, NCCRP1, ARHGEF4,
RHOV, PGM2, DELE1, CRIPT, ANKS1B, ASCC3, LRAT, IFNGR1, IRF6, LTA4H, CLK4, KRT86, BBOX1, TNS4, HSD17B3, MOCS3, NAA20, FXYD3, NMNAT2, PEX13, SERINC2, RIN1, GM2A, ZBED6, ART3,
CHRNA9, LYPD3, FHIP2B, ITGA2, SOX7, SMOX, RACK1, HBEGF, PLIN4, RBBP9, ZNF561, TMEM45A, TRIM17, ITPRIPL2, ODR4, MIR205HG, CAPN12, ADAMTSL4, DUSP7, PEX3, TRIM7, HDAC3, SIRPB2, FYB1, CCN5,
SMIM26, CNOT12, VDR, EGLN3, CASP8, MED24, GABRE, DNAJC5, XRN2, RPS21, POLR1D, GZF1, SLC35F3, GJB6, RMDN2, IL1A, NOP14-AS1, ABCA12, CXCL11, ZMYM6, EPM2A, LRRC8E, SACK1A, LAD1, EPAS1,
SLU7, AGFG1, LY6D, TNFRSF10C, PMEPA1, CRLS1, MOCOS, MROH1, LYPLA1, TBCK, SLPI, CAPNS2, MYL12B, ARFRP1, KYNU, BDKRB2, CNOT6, PCNX2, CYP4Z1, EFNA1, SNCG, SACK1B, S100A14, TPR, SNHG11,
CEBPZ

Low expression (273):
DET1, OR2S2, SH2B3, KRT33B, PRPH2, CTXN3, CSH1, SYCN, DNASE1L2, SORCS3, MOV10L1, ZIM2, MMP12, RETNLB, NYAP2, CLDN17, ZNF445, MAP1LC3C, OR5I1, GSTA3, ZFY, VSIG10L, KCNAB1, ZNF440, ZNF14,
C22orf23, SEPTIN4, OR4N4, PLCXD1, PLPPR1, IFNE, HDAC6, ESRG, GFI1B, AHI1-DT, RASL10A, ABHD10, PLPP7, CCR2, HOXC4, ZNF582, SULT2A1, RABL6, PDZD4, TYR, CDK10, GLT1D1, DDX47, PCDHB4, GBP1P1,
LGI3, CDH17, S100B, FAM20A, SLC2A2, TACC1, ZMYND10, MTMR3, TDH, PGR, ZNF823, NDUFC1, KIRREL3-AS3, ZNF680, ZNF485, FBXO30, C17orf78, LIN28B, GALNT8, FAM216B, LOC100507424, PDE1C, C21orf91-OT1, SLC39A14, GSR,
IRF4, ITGB1BP2, RTN4RL2, KNCN, KIDINS220, MZT1, ADH1A, SPACA1, LEKR1, IGLV3-10, C11orf71, ANAPC5, MAGI2-AS3, ATP2A1, IGSF11-AS1, KIAA0513, AMELY, FADS2, IGKV1D-8, ADCY4, LOC100130950, CRTAC1, ZNF655, PFKFB1, ZNF700,
KMT5A, CCR8, USP30, SIAH3, OTOS, OR12D3, MORN3, MCMDC2, KLHL9, LIPI, PER3, LRP2BP, CD207, TNFRSF13C, KCNA2, SIX3, HERC3, OXT, JADE1, ZNF285, CYP1A1, TXNRD1, LIPF, AQP8, HIVEP3,
GALNT15, TSHZ2, STPG2, CDKN1B, LGR5, DOT1L, IAPP, CHIC1, ZNF781, ZNF32-AS3, MYRIP, GAP43, TMEM116, ZNF670, TEC, ZNF44, MYO1F, LPIN1, OXGR1, LINC02078, AXIN2, ZNF570, KRT38, KCNA1, SRSF9,
CHL1, DCK, OR51I1, MYADM, CYTIP, SPRN, SLC4A8, EXOG, HOXD12, KASH5, PAX4, UNC5A, LRP1B, FER1L5, LOC400548, RIBC1, GOLGA3, PAPOLB, RLIM, BPIFC, ALAS1, LOC100506175, ARHGAP19, CLDN9, RLBP1,
TEX26, CNDP1, ZNF69, WWOX, ZNF266, SP4, LOC151121, AHRR, CASR, CDPF1, MEIG1, ZNF160, MYBPC3, ZNF491, EZHIP, ACSL6, CYP2C19, PROX1-AS1, BORA, MYRF, NOL4L, FGF20, HCG4B, SSX1, LOC100505664,
ICMT-DT, FGFR1OP2, ADD2, CES3, LOC145837, C19orf44, NSAP11, CHST5, GPA33, SCARF1, LRRC8D, NHLH1, SGSM1, MTMR10, LHX9, ZNF558, FXN, MSLN, OTUD3, LGALS14, ASGR1, TBC1D20, FHL5, ARPIN, ASGR2,
LOC100506526, PENK, MOSPD2, ZNF708, SHQ1, RHBDD3, IKZF3, STX1B, LOC100507140, UQCC5, LOC730101, FANCA, LOC400655, PCDHB8, RPAIN, PROK1, NPBWR2, PLP1, CNNM2, GLRA1, TLR7, ZNF853, FXYD6, HDAC8, TTLL2,
CLCN5, LOC145845, FGF19, ITK, KCTD4, TADA3, LOC100271832, WDR38, PRLHR, CATSPER2, NME5, CBX6, FLCN, SYCE2, SLC5A1, DMRTC2, ZNF136, PCDHAC1, BHMT2, SULT1B1, FAM76B, WEE1, ODC1

Gene list: NCIH1666
disease: adenocarcinoma; bronchoalveolar carcinoma (lung primary) (Cell Line Ontology, CLO_0008009)
